Organism: Drosophila melanogaster
Source: FlyEnrichr library GO Cellular Component 2018
Set type: genes annotated to a Gene Ontology cellular component

Genes (23):
- btv (beethoven)
- Cdlc2 (Cytoplasmic dynein light chain 2)
- CG10822 (uncharacterized protein)
- CG10834 (uncharacterized protein)
- CG13074 (uncharacterized protein)
- CG16837 (uncharacterized protein)
- CG31275 (uncharacterized protein)
- CG3769 (uncharacterized protein)
- ctp (cut up)
- Dhc64C (Dynein heavy chain 64C)
- Dlc90F (Dynein light chain 90F)
- Dlic (Dynein light intermediate chain)
- robl (roadblock)
- robl22E (robl22E)
- robl37BC (robl37BC)
- robl62A (robl62A)
- robls54B (roadblock similar 54B)
- Sdic1 (Sperm-specific dynein intermediate chain 1)
- Sdic2 (Sperm-specific dynein intermediate chain 2)
- Sdic3 (Sperm-specific dynein intermediate chain 3)
- Sdic4 (Sperm-specific dynein intermediate chain 4)
- SdicC (Sperm-specific dynein intermediate chain C)
- sw (short wing)

Gene set: cytoplasmic dynein complex (GO:0005868)
